Organism: Homo sapiens
Source: GeneSigDB
Tissue: Embryo
Study organism: Human
Platform: affy_U133Plus2
Source paper: PMID 17880687, TableS51

Genes (283):
AC000120.8, AC008074.1, AC012652.1, AC017002.2, AC110814.1, ACTR2, AHCTF1, ALMS1, ANP32A, AP001350.3, ARID2, ARNT, ASPM, ATF2, ATL2, ATP13A3, ATP1B1, ATP6V1A, ATP6V1C1, ATRX, ATXN7L3B, BACE1, BACH1, BBX, BCKDHB,
BFAR, BLTP2, BX322557.10, C18orf54, C1orf174, CAB39, CACNA2D1, CANX, CARNMT1, CAVIN1, CBX4, CCDC13, CCDC18, CCND2, CCNE2, CDC42, CDK2, CDK5R1, CHD4, CHD9, CLCN5, CLIC4, CLIP1, CLK4, CNOT4,
CNPY3, CRKL, CRLS1, CSMD2, CSNK1G3, CUL3, CUX1, CYB5R4, DBT, DCAF16, DCBLD2, DCUN1D2, DCX, DDX17, DDX52, DLG5, DNAJC3, DPYSL4, DSC2, EFNB2, EGFR, EIF2S3, EPB41, ERCC4, ESCO1,
EZH2, FAM171B, FAM199X, FBRSL1, FCF1, FEM1B, FGD4, FGF12, FILIP1, FNBP1L, FNDC3A, FNIP1, FOLR1, FOXP1, FRS2, FTX, FUS, FZD10, GABPA, GCNT2, GLS, GNA13, GNB1, GNG4, GPD2,
GRM8, GSTCD, GTSE1, HEATR1, HECTD1, HERPUD2, HNRNPA1L2, HNRNPU, HYCC1, IAH1, IBA57, INCENP, INO80D, ITCH, JAM2, JAM3, JUN, KATNBL1, KCNMB4, KCTD20, KIF1A, KLHDC10, KPNB1, LARS1, LGALS8,
LGR4, LIMS1, LINC00467, LMAN1, LPAR3, LPIN1, LPP, LRRC58, LSM14A, MALAT1, MAP3K12, MAX, MCOLN3, MDM2, MDM4, MED18, MIER3, MIR21, MOB1A, MSI2, MTAP, MYO10, N4BP2L2, NAV2, NBEA,
NCOA2, NECAP2, NEMP1, NES, NFAT5, NFYA, NIPAL3, NKTR, NREP, NRIP1, NRK, NUCKS1, NUFIP1, NUP43, OGFOD3, ONECUT1, PAFAH1B1, PALLD, PANK3, PCM1, PCNP, PEG10, PGGT1B, PHLDB2, PKP4,
PLEKHA5, POLH, PPIA, PPM1L, PPP2R1B, PRRC2C, PRSS23, PTBP2, PTBP3, PTPRG, PURG, RAB14, RAB3B, RASSF8, RBAK, RBM4B, RBMS1, RC3H2, RIMKLB, RP11-132A1.4, RP11-432B6.3, RP11-513I15.6, RP11-546D6.2, RP3-497J21.1, RTN1,
RTN3, RUNX1T1, SBK1, SCAMP1, SCD, SCG2, SDE2, SEPTIN7, SETD2, SF1, SGCB, SGK1, SKIC3, SLC11A2, SLC2A3, SLC39A14, SLC39A9, SLFN13, SLFN5, SMAD2, SMAD3, SMAD5, SMC1A, SNAP23, SNX13,
SNX9, SOCS4, SPCS3, SPEN, SPOP, SPTBN1, SRPK1, SRPRB, STK4, STMN3, STON2, STRAP, STYX, SUN1, SVIP, TAF15, TAOK1, TAS2R14, TASOR2, TFRC, TGOLN2, TLE1, TM7SF3, TMEM168, TMEM170A,
TMEM178A, TMEM33, TMOD3, TNRC6A, TRIM13, TXNDC15, U2AF1, UBE2W, UFM1, UGCG, UHMK1, USP47, VAPB, VEPH1, VKORC1L1, WDFY1, XKR6, XPO7, YKT6, YOD1, YTHDC1, ZBED6, ZDHHC17, ZDHHC21, ZFR,
ZNF117, ZNF141, ZNF440, ZNF470, ZNF618, ZNF638, ZNF655, ZNF660

Signature: Embryo_Heim07_327genes
Supplementary Table 5
